Organism: Homo sapiens
Source: DGIdb

Targets (5):
- FGFR2 (fibroblast growth factor receptor 2): TdgClinicalTrial
- FGFR4 (fibroblast growth factor receptor 4): TdgClinicalTrial
- RPS6KB1 (ribosomal protein S6 kinase B1): TdgClinicalTrial
- FGFR1 (fibroblast growth factor receptor 1): TdgClinicalTrial
- FGFR3 (fibroblast growth factor receptor 3): TdgClinicalTrial

Compound: ACTB1003
